# negative regulation of antibacterial peptide biosynthetic process

Organism: Rattus norvegicus
Source: Gene Ontology annotations
Aspect: biological process
Evidence codes: IEA electronic annotation

Any process that stops, prevents, or reduces the frequency, rate, or extent of antibacterial peptide biosynthesis.

Genes annotated directly (1):
- Spink5 (serine peptidase inhibitor, Kazal type 5): involved in, IEA

Identifier: GO:0002809
Synonyms: down regulation of antibacterial peptide biosynthetic process; down-regulation of antibacterial peptide biosynthetic process; downregulation of antibacterial peptide biosynthetic process
Parent terms: is a negative regulation of antibacterial peptide production; is a negative regulation of antimicrobial peptide biosynthetic process; is a regulation of antibacterial peptide biosynthetic process
Regulates: negatively regulates antibacterial peptide biosynthetic process
